upper respiratory tract disease
Homo sapiens, Harmonizome dataset GWASdb SNP-Disease Associations

A respiratory system disease which involves the upper respiratory tract. (Human Disease Ontology, DOID_974)

Link: http://jjwanglab.org/gwasdb/gwasdb2/gwasdb2/go_trait/DOID:974
Set type: disease
Association: gene-disease associations by manual GWAS curation
Measurement: genetic association by data aggregation from genome-wide association and other genetic association studies

Genes (8):
- ENTPD6 (ectonucleoside triphosphate diphosphohydrolase 6)
- CLEC16A (C-type lectin domain containing 16A)
- IL2 (interleukin 2)
- EPS15 (epidermal growth factor receptor pathway substrate 15)
- GLI3 (GLI family zinc finger 3)
- DNAH5 (dynein axonemal heavy chain 5)
- ABL2 (ABL proto-oncogene 2, non-receptor tyrosine kinase)
- TSLP (thymic stromal lymphopoietin)
